Disease: Dysfibrinogenemia, Congenital
Species: Homo sapiens
Database: DisGeNET, all sources
UMLS: C0272350
Class: Disease or Syndrome

Score 0.3 or more (3):
FGA, FGB, FGG

Score below 0.1, mostly text-mined (3):
- F2 (coagulation factor II, thrombin)
- F13A1 (coagulation factor XIII A chain)
- PLG (plasminogen)
